Organism: Homo sapiens
Source: GeneSigDB
Tissue: Lung not cancer
Study organism: Human
Platform: affy_HuGeneFL
Source paper: PMID 11282888, SuppTable41

Genes (15):
- BTN3A2 (butyrophilin subfamily 3 member A2)
- CCNI (cyclin I)
- CTDSP2 (CTD small phosphatase 2)
- DPYSL2 (dihydropyrimidinase like 2)
- GPM6B (glycoprotein M6B)
- HELZ (helicase with zinc finger)
- HLA-E (major histocompatibility complex, class I, E)
- HNRNPA2B1 (heterogeneous nuclear ribonucleoprotein A2/B1)
- IST1 (IST1 factor associated with ESCRT-III)
- LCP1 (lymphocyte cytosolic protein 1)
- OAZ1 (ornithine decarboxylase antizyme 1)
- PTPN12 (protein tyrosine phosphatase non-receptor type 12)
- RBM3 (RNA binding motif protein 3)
- TMED10 (transmembrane p24 trafficking protein 10)
- TTC3 (tetratricopeptide repeat domain 3)

Signature: Lung_not_cancer_Geraci01_20genes
Supplemental Table 4: Genes Demonstrating Systematic Concordant Increases (n=18) or Decreases (n=2) when tRNA is Compared to mRNA
